GRHL3 (grainyhead like transcription factor 3)
Homo sapiens, ChEA3 tissue library, muscle

Content: genes co-expressed with the factor in samples of this tissue

Co-expressed genes (300):
FOXN1, KRT5, EVPL, SCEL, TRIM29, KRTDAP, KRT4, KRT15, KRT1, KRT13, EDAR, IVL, DSG1, KRT10, S100A14, SACK1C, KRT78, LYPD3, SPRR3, HS3ST6, MPPED1, DSC1, COL17A1, BCL11B, CCL19,
PGLYRP4, MUC15, DCT, IGFL1, DUOXA1, A2ML1, TFAP2B, GJB6, CTD-2105E13.6, SOX21, WIF1, NKD1, SERPINB5, NECTIN4, ASCL4, CAPNS2, GATA3, DSG3, EDARADD, LEF1, CCDC187, VWA2, DSC3, PTCH1, SLITRK6,
LGALS7B, GRHL2, KRT17, MPO, CERS3, RP1-37N7.5, PRG3, CRYBG2, RHOV, GJB3, NLRP7, TACSTD2, ELF5, TMEM132C, EVPLL, CRYBB2, TUBB8P7, CRYBA4, CHRNA2, ZNF750, DHDH, TIMD4, TNK1, ALOXE3, SFN,
DMRTB1, LL0XNC01-16G2.1, NHLH1, PLA2G12B, TEX19, NPBWR1, TIGD3, CXCL14, LGI3, TMEM95, FMR1NB, ESRP1, HCG4P8, OC90, RP11-529A4.12, VCX3A, OR7E35P, UPK1B, HLA-G, WNT7B, CABP2, IRF6, NANOS2, THOC6, RAB25,
ATP2B3, HTR3C, CCL21, TCERG1L, RP11-751L19.1, HSPD1P10, AP000593.5, CAPZA3, RPS5P7, MYLKP1, FOXJ1, KRTAP10-7, PRSS29P, CFAP144P1, SOSTDC1, RBBP8NL, EDN2, U82695.5, CIR1P2, RP1-102G20.2, FAT2, KRT14, RP11-459D22.1, PKP3, HMGB1P26,
COL27A1, KRTAP10-4, XRCC6P1, CD1A, CRLF2, VCX, PNLDC1, GJB5, C1orf116, SSX4, SSX4B, HSPA6, GALNT9, FBN3, OR7E11P, TRIML2, AC104389.2, KDF1, MGAT5B, RP11-720N19.1, GPR87, DHX34, TPSP2, APCDD1, ACSM1,
LAMB4, RP11-358N4.3, SACK1B, ALDH3B2, TUBB8P8, DNMT3L, ROBO2, VGLL1, SERPINB13, AADACL2, TNN, WNT6, NYNRIN, OR14I1, SPTBN2, SLCO2A1, RP11-505O17.1, LIPK, PRR30, RIPPLY1, KRT18P3, BCL11A, LHX5, CXCL13, GLI3,
FHDC1, TFAP2C, KLK6, AP000648.6, ARSF, EPS8L1, ERICH5, CFAP53, DRD5, CACNG4, KRT18P16, TEKT3, PABPC4L, ARHGEF19, TMPRSS11E, TARM1, CDH1, TULP2, FDCSP, SERPINC1, NUDC, DEDD2, CDC42BPG, DKK2, WNT3,
GREP1, HSPH1, NSG2, TUBB8, NOTCH1, SPINT1, KRTAP10-3, ALOX12B, IGBP1P4, MRGPRX2, RP11-434D2.11, GLOD5, ABCA12, CHRNA4, HUNK, FGFR2, TFAP2A, RSRC2, KANK4, MBNL3, COL7A1, PRSS55, GRHL1, DNAAF3, DNAI2,
BTN1A1, ZP4, IMPDH1P10, ZFAND2A, CARD11, PARD6G, TMPRSS9, PLEKHG4B, RLN3, AC114814.2, KRT6A, PGLYRP3, GRM8, IFNL2, SSTR3, SERINC4, SLC25A41, RP11-358N4.6, EMILIN3, MTND4P24, ZNF711, SEZ6L, FGFR3, GLI2, LRRC55,
KRTAP19-5, OR7E91P, GJB2, C3orf36, VANGL2, FGF19, FNDC1, ZNF334, MTND5P11, STIP1, PRM1, PTPRZ1, CRYBB1, MMP25, SOWAHB, MSLN, HSPA7, FGF20, RCC2P3, OLFM3, MEF2B, CAMSAP3, NTS, CLCA2, GLT6D1,
KRT84, TP53AIP1, BEGAIN, KCTD12, DSP, RP11-616M22.9, SESN3, TMPOP1, IL17RE, SEMA3D, PPP1R15A, ESRP2, TEKT1, SERPINB3, TRIM64DP, PUDPP3, VPREB1, PRKCG, DLX5, SEMA6A, ASPHD2, MDFI, OVOL2, PRKD2, GALNT3
